Organism: Homo sapiens
Source: Enrichr library Rummagene transcription factors
Set type: gene sets mined from supplementary tables of open-access papers
Resource: https://rummagene.com/

Genes (46):
ACSS2, ACTL10, AHCY, ASIP, ASXL1, BPIFA1, BPIFA2, BPIFA3, BPIFB1, BPIFB2, BPIFB3, BPIFB4, BPIFB6, CBFA2T2, CDK5RAP1, CHMP4B, CHMP4BP1, COMMD7, DNMT3B, DYNLRB1, E2F1, EDEM2, EIF2S2, EIF6, GGT7,
GSS, ITCH, KIF3B, MAP1LC3A, MAPRE1, MMP24, MYH7B, NCOA6, NECAB3, NOL4L, PIGU, POFUT1, PROCR, PXMP4, RALY, SACK1C, SNTA1, SUN5, TP53INP2, TRPC4AP, ZNF341

Set: PMC3348545-NIHMS263168-supplement-3.pdf-8-PLAGL2 PLAGL2
Study: PMC3348545
